MSap
Caenorhabditis elegans, Alliance of Genome Resources curated wild-type expression

embryonic cell

Identifier: WBbt:0006744
Parent terms: is a embryonic cell

Genes expressed here (25):
- ceh-51 (Homeobox protein ceh-51): (Nematoda Life Stage, in situ reporter) PMID:19605496
- egl-18 (Putative transcription factor egl-18): (Nematoda Life Stage, in situ reporter) PMID:11532911
- elt-6 (Transcription factor elt-6): (Nematoda Life Stage, in situ reporter) PMID:11532911
- gsr-1 (Glutathione reductase, mitochondrial): (Nematoda Life Stage, in situ reporter) PMID:27117030
- hlh-1 (Myoblast determination protein 1 homolog): (Nematoda Life Stage, in situ reporter) PMID:18587405; (Nematoda Life Stage, immunohistochemistry) PMID:2175254
- hlh-25 (Helix-loop-helix protein 25): (Nematoda Life Stage, in situ reporter) PMID:15935776
- hlh-27 (BHLH domain-containing protein): (Nematoda Life Stage, in situ reporter) PMID:15935776
- inx-3 (Innexin-3): (Nematoda Life Stage, immunohistochemistry) PMID:12679112
- med-1 (GATA-type domain-containing protein): (Nematoda Life Stage, in situ reporter) PMID:11463373
- mes-3 (Polycomb protein mes-3): (Nematoda Life Stage, immunohistochemistry) PMID:11729149
- mrg-1 (Mortality factor related protein 1): (Nematoda Life Stage, immunohistochemistry) PMID:17215300
- ngn-1 (Helix-loop-helix protein ngn-1): (Nematoda Life Stage, in situ reporter) PMID:32273286
- nhr-2 (Nuclear hormone receptor family member nhr-2): (Nematoda Life Stage, immunohistochemistry) PMID:9133437
- nit-1 (CN hydrolase domain-containing protein): (Nematoda Life Stage, in situ reporter) PMID:15581881
- plp-1 (Transcriptional activator plp-1): (Nematoda Life Stage, immunohistochemistry) PMID:19084000
- scc-1 (Sister chromatid cohesion protein 1): (Nematoda Life Stage, immunohistochemistry) PMID:12808038
- sdz-1 (Skn-1 dependent zygotic transcript 1 protein): (Nematoda Life Stage, in situ reporter) PMID:15581881
- sdz-31 (SKN-1 Dependent Zygotic transcript): (Nematoda Life Stage, in situ reporter) PMID:15581881
- sdz-33 (F-box associated domain-containing protein sdz-33): (Nematoda Life Stage, in situ reporter) PMID:15581881
- sdz-36 (SKN-1 Dependent Zygotic transcript): (Nematoda Life Stage, in situ reporter) PMID:15581881
- sdz-38 (C2H2-type domain-containing protein): (Nematoda Life Stage, in situ reporter) PMID:15581881
- sdz-4 (F-box domain-containing protein): (Nematoda Life Stage, in situ reporter) PMID:15581881
- sun-1 (Sun domain-containing protein 1): (Nematoda Life Stage, immunohistochemistry) PMID:15100407
- tbx-35 (T-box transcription factor tbx-35): (Nematoda Life Stage, in situ reporter) PMID:15581881
- unc-40 (Netrin receptor unc-40): (Nematoda Life Stage, in situ reporter) PMID:8861903
